ZNF334 (zinc finger protein 334)
Homo sapiens, ChEA3 tissue library, colon

Content: genes co-expressed with the factor in samples of this tissue

Co-expressed genes (300):
PLA2R1 CLEC3A MYEF2 ZNF224 OR6M1 CYCSP34 ENO1P2 ADAMTS6 ZNF160 NPHP3 PCMTD1P7 AMY2B SLITRK6 PTK2 FAM133CP ERCC5 ATP9A TDRP C19orf18 ZNF587 PHLDB1 GOLGB1 DGKH BTBD16 NADSYN1
RUFY3 ZHX1 ALG3P1 HCAR1 ARGLU1 ZSCAN12 ONECUT2 TRAK1 NYNRIN ABCA10 CFAP44 PEAK1 CYP3A5 MAGEE2 RP11-256K9.1 GRAMD1B ENOSF1 ZNF841 ZNF662 GGNBP2 ZNF663P CNTN3 MYO6 POGZ AC130464.1
OR13C7 NUDT4 HMGN1P15 FAM13A PHACTR4 ZNF300 USP54 EIF4G3 RCOR3 CBFA2T2 MEIS2 CTD-2623N2.3 CH17-431G21.1 RP11-281O15.5 MTMR10 PLAAT3 RP11-77I22.4 SBSPON HMGN1P20 GCC2 ZNF320 RP11-452D12.1 AC012493.1 RABGAP1L DCUN1D4
ZNF33B GK5 PNISR PBX1 ZNF514 ZNF875 ZNF350 GTF2IRD2B AC087499.5 TMEM65 CEP162 ANKRD20A7P CATSPER2 FGFR2 RBM5 SPIRE2 ABCA5 ATXN2 NREP ZMYND8 PLCE1 CHD9 OR7E128P DTX4 AUTS2
SLC68A2P ZKSCAN1 TRIM52 PHKB DRGX PGPEP1 AC112229.1 LRRFIP2 AFDN NOL4L WSCD1 GTF2IRD2 RP11-66N11.6 RPS15AP10 OR5BC1P NOVA1 ALPK3 ECHDC2 NPAS3 RBM6 UBN2 EXOC1 Z83313.1 C8orf44 FAM204BP
SECISBP2L PRKCA ZNF532 KLHL3 NPIPB4 SRRM1P3 RP11-32A1.2 FBXL20 NME9 ARSDP1 GOLGA6L9 CES4A UACA ABCC3 GAB1 BKGD PDE10A GPM6A ZNF83 ZFAND6P1 RP11-386I14.2 REXO1L12P PPIP5K1 GAPDHP16 NAP1L3
TMEM278 PRR13P4 PNMA8A SLITRK1 PLEKHH2 LUC7L FAM111A PLPPR5 AC024560.3 PIWIL4 ZNF195 ZNF585A USP32P2 ZFC3H1 HOXB5 EFNA5 SESN1 ZNF326 PDS5B AMPH ZNF234 MAPDA STOX2 ARHGEF28 RSF1
GOLGA2P5 ARHGEF9 KMT2E BANF1P1 PLD1 PWWP2AP1 ANK3 NELL1 AC084219.2 NUMA1 TGOLN2 ARFGEF1 PRKAA1 PCDH8 RARRES2P1 BAZ2B PPARA ZNF677 ZNF84 ST3GAL1 HNF1B DYNC1LI2 SYTL4 USP9Y ZSCAN23
USF3 TRIM44 PLEKHH1 HDAC6 PARP6 PTP4A2P2 EEF1DP3 RP11-88L20.1 MYOM3 NBR1 SPAG16 PCDHB2 NRIP1 RP6-149D17.1 RBMS2 BTNL9 MYO18A ZNF43 RP11-173E2.1 DAPK2 ACOT11 FAM193A NFASC CDHR1 CTD-2375G15.1
GOLGA8A FIGN PLCXD3 TPM3P9 RP3-431C21.1 HOXA5 ZNF780B GRIA2 PLEKHA5 CTC-512J12.6 GABRE MAPKAPK5 OR7E87P AHSA2P CCDC191 ZRANB2 CTNND1 RALGPS1 PLEKHG7 CES5AP1 ZNF44 FAM219B ZNF264 PCDHGB4 ZNF439
DNM1 LRRC37A2 TACC2 NUDT9 C6orf118 SPRY3 ZNF33A ZNF605 TLCD2 LRRC55 CYP4F12 HOXC4 KDM4C C1orf21 DZIP1 RP11-760D2.7 TOX3 OR14A16 LRP12 RP11-568K15.1 OR52Q1P GSTM2 MARCKS GOLGA6L4 PIK3R1
RASEF CEP63 SH3D19 VANGL2 RPL7L1P9 ZNF549 TLK1 TLR12P HOXB3 BNIP3P27 NCOR1 ZNF814 ZNF701 KAT6B ZNF700 ANKHD1 ZNF266 USH1C CH17-472G23.4 ZNF808 ADD3 DIP2A NAPEPLD TP53BP1 MICAL2
